Hypotonia-cystinuria syndrome ORPHA:163690
Homo sapiens, Enrichr library Orphanet Augmented 2021

Set type: genes associated with a disease
Resource: http://www.orphadata.org/

Genes (102):
- HIBCH (3-hydroxyisobutyryl-CoA hydrolase)
- PCCA (propionyl-CoA carboxylase subunit alpha)
- FRK (fyn related Src family tyrosine kinase)
- SHPRH (SNF2 histone linker PHD RING helicase)
- ORC4 (origin recognition complex subunit 4)
- RPAP2 (RNA polymerase II associated protein 2)
- STAU2 (staufen double-stranded RNA binding protein 2)
- KCNIP4 (potassium voltage-gated channel interacting protein 4)
- ATRX (ATRX chromatin remodeler)
- CYP3A5 (cytochrome P450 family 3 subfamily A member 5)
- KCNJ13 (potassium inwardly rectifying channel subfamily J member 13)
- ALDH6A1 (aldehyde dehydrogenase 6 family member A1)
- REV3L (REV3 like, DNA directed polymerase zeta catalytic subunit)
- RUFY2 (RUN and FYVE domain containing 2)
- NDUFS1 (NADH:ubiquinone oxidoreductase core subunit S1)
- NAPEPLD (N-acyl phosphatidylethanolamine phospholipase D)
- MKLN1 (muskelin 1)
- KCNAB1 (potassium voltage-gated channel subfamily A regulatory beta subunit 1)
- SYT13 (synaptotagmin 13)
- MAGI2 (membrane associated guanylate kinase, WW and PDZ domain containing 2)
- VPS13A (vacuolar protein sorting 13 homolog A)
- USP33 (ubiquitin specific peptidase 33)
- AKAP9 (A-kinase anchoring protein 9)
- TULP4 (TUB like protein 4)
- ARHGAP5 (Rho GTPase activating protein 5)
- CHGB (chromogranin B)
- TRPM3 (transient receptor potential cation channel subfamily M member 3)
- SCN3B (sodium voltage-gated channel beta subunit 3)
- TMEM106B (transmembrane protein 106B)
- GRIN2B (glutamate ionotropic receptor NMDA type subunit 2B)
- ZBTB20 (zinc finger and BTB domain containing 20)
- ZC3H14 (zinc finger CCCH-type containing 14)
- INTU (inturned planar cell polarity protein)
- SCAI (suppressor of cancer cell invasion)
- ZNF780B (zinc finger protein 780B)
- DBT (dihydrolipoamide branched chain transacylase E2)
- ASH1L (ASH1 like histone lysine methyltransferase)
- TBC1D8B (TBC1 domain family member 8B)
- MRTFB (myocardin related transcription factor B)
- CHD9 (chromodomain helicase DNA binding protein 9)
- BLTP1 (bridge-like lipid transfer protein family member 1)
- KPNA5 (karyopherin subunit alpha 5)
- PHYHIPL (phytanoyl-CoA 2-hydroxylase interacting protein like)
- ZNF37A (zinc finger protein 37A)
- LMBRD2 (LMBR1 domain containing 2)
- RUNDC3B (RUN domain containing 3B)
- DIP2C-AS1 (DIP2C antisense RNA 1)
- NF1 (neurofibromin 1)
- ZYG11B (zyg-11 family member B, cell cycle regulator)
- APC (APC regulator of Wnt signaling pathway)
- AKAP6 (A-kinase anchoring protein 6)
- KALRN (kalirin RhoGEF kinase)
- DGKB (diacylglycerol kinase beta)
- SCAPER (S-phase cyclin A associated protein in the ER)
- DIRAS2 (DIRAS family GTPase 2)
- GRIA2 (glutamate ionotropic receptor AMPA type subunit 2)
- DLG2 (discs large MAGUK scaffold protein 2)
- ROCK2 (Rho associated coiled-coil containing protein kinase 2)
- MIPOL1 (mirror-image polydactyly 1)
- LCLAT1 (lysocardiolipin acyltransferase 1)
- TBCK (TBC1 domain containing kinase)
- DZIP3 (DAZ interacting zinc finger protein 3)
- MYO9A (myosin IXA)
- GRIA4 (glutamate ionotropic receptor AMPA type subunit 4)
- SOX6 (SRY-box transcription factor 6)
- ESRRG (estrogen related receptor gamma)
- MIGA1 (mitoguardin 1)
- FTO (FTO alpha-ketoglutarate dependent dioxygenase)
- FRRS1L (ferric chelate reductase 1 like)
- TBC1D32 (TBC1 domain family member 32)
- GARNL3 (GTPase activating Rap/RanGAP domain like 3)
- PREPL (prolyl endopeptidase like)
- RALGAPA1 (Ral GTPase activating protein catalytic subunit alpha 1)
- AKAP11 (A-kinase anchoring protein 11)
- PIAS2 (protein inhibitor of activated STAT 2)
- SNX13 (sorting nexin 13)
- GPR22 (G protein-coupled receptor 22)
- CLCN3 (Cl-/H+ antiporter 3)
- ASPA (aspartoacylase)
- TTC3 (tetratricopeptide repeat domain 3)
- SLC3A1 (solute carrier family 3 member 1)
- UBR3 (ubiquitin protein ligase E3 component n-recognin 3)
- DNAH7 (dynein axonemal heavy chain 7)
- KIF3A (kinesin family member 3A)
- KANSL1L (KAT8 regulatory NSL complex subunit 1 like)
- CSRNP3 (cysteine and serine rich nuclear protein 3)
- NTRK3 (neurotrophic receptor tyrosine kinase 3)
- BRWD1 (bromodomain and WD repeat domain containing 1)
- LRRTM2 (leucine rich repeat transmembrane neuronal 2)
- ZNF638 (zinc finger protein 638)
- CACNB2 (calcium voltage-gated channel auxiliary subunit beta 2)
- CLASP2 (cytoplasmic linker associated protein 2)
- ASTN2 (astrotactin 2)
- FAM47E (family with sequence similarity 47 member E)
- FSIP2 (fibrous sheath interacting protein 2)
- ZNF280D (zinc finger protein 280D)
- CDKL5 (cyclin dependent kinase like 5)
- AHI1 (Abelson helper integration site 1)
- CACNA1D (calcium voltage-gated channel subunit alpha1 D)
- PLCE1 (phospholipase C epsilon 1)
- TOGARAM1 (TOG array regulator of axonemal microtubules 1)
- FAM135B (family with sequence similarity 135 member B)
